Organism: Arabidopsis thaliana
Source: Gene Ontology annotations
Aspect: biological process
Evidence codes: IBA biological aspect of ancestor; IEA electronic annotation; IMP mutant phenotype

Genes annotated directly (5):
- AT5G15950 (Adenosylmethionine decarboxylase family protein): involved in, IEA; IBA
- SPDS3 (spermidine synthase 3): acts upstream of or within, IMP PMID:26905725 | involved in, IEA
- AT3G25570 (Adenosylmethionine decarboxylase family protein): involved in, IEA; IBA
- BUD2 (Adenosylmethionine decarboxylase family protein): involved in, IMP PMID:16699540; IEA; IBA
- SAMDC (S-adenosylmethionine decarboxylase): involved in, IMP PMID:16699540; IEA; IBA

GO term: spermine biosynthetic process
The chemical reactions and pathways resulting in the formation of spermine, a polybasic amine found in human sperm, in ribosomes and in some viruses and involved in nucleic acid packaging.
Identifier: GO:0006597
Synonyms: spermine anabolism; spermine biosynthesis; spermine formation; spermine synthesis
Parent terms: is a polyamine biosynthetic process; is a spermine metabolic process
